Organism: Candida albicans SC5314
Source: Gene Ontology annotations
Aspect: cellular component
Evidence codes: IBA biological aspect of ancestor

Genes annotated directly (1):
- CAALFM_C406150CA (uncharacterized protein): part of, IBA

GO term: DNA recombinase auxiliary factor complex
A protein complex that binds to a recombinase and incrseases its activity.
Identifier: GO:0120231
Synonyms: DNA recombinase accessory factor complex; DNA recombinase activator complex
Parent terms: is a enzyme activator complex
